Organism: Rattus norvegicus
Source: miEAA, GO Annotations indirect mature

microRNAs (2):
- rno-miR-29a-3p
- rno-miR-21-5p

microRNA set: phosphate ion binding (GO:0042301)
